# small intestinal villus atrophy

Organism: Mus musculus
Source: Mouse Genome Informatics, Mammalian Phenotype annotations of single-gene genotypes

erosion or abnormal flattening of the surface secondary to the shortening and blunting of the small intestinal villi; villus atrophy is a non-specific reaction of the intestinal mucosa to a variety of injuries; the pathogenesis is either associated with a hyper-regenerative increase in crypt cell mitoses leading to crypt elongation or it results from hyporegeneration, that is, reduced mitotic rate with shortened crypts

Genes whose perturbation gives this phenotype (1):
- Tdp2 (tyrosyl-DNA phosphodiesterase 2): Tdp2<tm1.1Huy>/Tdp2<tm1.1Huy> PMID:23505375

Identifier: MP:0014078
Synonyms: atrophic small intestinal villi; small intestinal villous atrophy
Parent terms: is a abnormal small intestinal villus morphology
